# FOXE1 (forkhead box E1)

Organism: Homo sapiens
Source: ChEA3 tissue library, osteoblast
Content: genes co-expressed with the factor in samples of this tissue

Co-expressed genes (300):
MX1, USP18, CYP2S1, TRIM21, MICB, UGT3A2, KCTD14, RSAD2, GFRA3, NRGN, EIF4A1P10, GPS1, OAS2, FMNL1, GCK, TRIM14, TNIP1, UQCRC1, RPS6KA1, SLFN13, PIM2, TUBB4A, TUFM, OAS3, UBB,
NLRP3, OR7E11P, QARS, PRPF6, IFIT1, PLSCR1, HID1, TMEM215, SDHA, MRPL49, EIF4A1P2, CASR, RIGI, KYAT1, PPIAP9, PSME1, OAS1, GRK6, HDAC1, XXBAC-BPG181B23.6, GOT2, SHKBP1, SLC38A3, CAPSL, PSME2P2,
LPAR3, PPP1CA, NIPSNAP1, AC243790.1, RPS3AP49, JMJD7, UBE2L6, IFIT3, STOX1, HSP90AB2P, CSTF1, CLPB, TBL3, AIF1L, NELFE, PUDP, PADI3, ART5, CCL8, RANGAP1, GAPDH, KB-1396H2.2, FOXA3, ETV4, CPNE1,
HERC6, UBD, HASPIN, RUVBL2, FCMR, RPS17P11, SUGP1, DHPS, NPFFR2, GTPBP1, DERL3, C1QL4, RP11-5P18.10, IL1A, KCNAB3, ELAC2, COPS6, LCE1F, HES7, DDX28, DENND1C, RP11-544M22.13, TRAP1, CDK5RAP1, EEF1A1,
GALK1, CLPSL2, JUP, TDRD7, SPINT1, MCM2, ERAL1, PLS1, CADM4, ABI3, SH3BP1, PKM, UNC45A, HERC5, MCAT, NPRL2, RPS3AP5, ITPRIPL1, DEFA9P, MCRS1, PRIM2, CKMT1A, MRPL38, OTUB1, MACROH2A1,
XAB2, FLOT2, PMPCA, USP44, DRD2, RAB38, PPIF, NDUFV1, NUP93, CMPK2, ACAD9, MRPS2, SP110, POC1A, SAP30BP, APEH, INPP5D, IFI35, GTF3C5, SHMT1, CCL2, EFNA1, HPCA, CNP, SLC25A1,
UNG, SMPDL3B, F11R, RP11-736N17.11, RBPMS2, NKX2-6, PEX14, IL2RB, SMARCB1, CMTR1, DEFA8P, UROD, EIF4BP7, PLEK2, TK1, LARGE2, EHD4, EBI3, TUBB4B, PTMA, ETNK2, OR2B6, TACO1, CXCL5, DMBT1,
PICK1, EMID1, HDGF, RPUSD2, GRB7, MYO5C, RP11-137J7.3, POLR2C, GLOD4, AAMP, HACL1, HHEX, AURKB, PDE2A, CYFIP2, WDR54, WRAP53, UBE2C, PCIF1, PPIA, PRMT1, XRCC6, SPATC1L, EFTUD2, HMCES,
HADH, GATB, PSMB9, BST2, AHCY, UCP2, ALDH16A1, RPS3A, IRAK2, ACOD1, MRM3, NUP85, FKBPL, ANO7L1, GMPR2, RASSF10, SCN4B, ARRB2, HPCAL4, RP5-961K14.1, DRG2, SIRPG, MTMR8, ACD, SLC37A4,
PRKCQ, NUP210, LGALS1, ZYG11A, H1-10, PML, APEX2, MT1A, FETUB, H1-0, IFIT2, EIF4A3, TOE1, DHRS13, ARAP2, PMEL, EIF3D, MTCH1, GEMIN4, RPL35P1, IL20, MRPL58, ACOT2, MCM5, CDT1,
SUV39H1, EIF4A1, UCP1, RFC5, EXOSC2, FN3KRP, MRPS34, HMGA1, GPX1P1, PHB2, APOBEC3C, RAB34, SAMHD1, NCAPD2, MERTK, NOC4L, CLDN5, OASL, WDR18, GINS4, FSD1, PSMD13, CCNB1, VPS72, MED27,
NFKB2, NRM, NOSIP, PPT1, AGBL5, MCM7, DDX39A, RP11-745A24.2, PSMB8, USP39, MAEA, GRHL3, MRPL10, ARHGAP18, CIDEA, VPS33A, LIG1, DIABLO, FANCG, CUTA, USP11, GTPBP6, IDH3B, DNTTIP1, NAA80
